Organism: Homo sapiens
Source: Enrichr library Orphanet Augmented 2021
Set type: genes associated with a disease
Resource: http://www.orphadata.org/

Genes (101):
- VENTXP3 (VENT homeobox pseudogene 3)
- CT55 (cancer/testis antigen 55)
- MAGEB2 (MAGE family member B2)
- CSAG4 (CSAG family member 4 (pseudogene))
- PASD1 (PAS domain containing repressor 1)
- PES1P1 (pescadillo ribosomal biogenesis factor 1 pseudogene 1)
- OR52D1 (olfactory receptor family 52 subfamily D member 1)
- CT47A2 (cancer/testis antigen family 47 member A2)
- CT45A2 (cancer/testis antigen family 45 member A2)
- GAGE13 (G antigen 13)
- MAGEA2 (MAGE family member A2)
- KIF18A (kinesin family member 18A)
- GTF2IP6 (general transcription factor IIi pseudogene 6)
- FMR1NB (FMR1 neighbor)
- CSAG3 (CSAG family member 3)
- ABCB10P4 (ABCB10 pseudogene 4)
- GNL2 (G protein nucleolar 2)
- GAGE1 (G antigen 1)
- SAGE1 (sarcoma antigen 1)
- TMEM209 (transmembrane protein 209)
- DSCR4 (Down syndrome critical region 4)
- PAGE5 (PAGE family member 5)
- SSX2 (SSX family member 2)
- RFPL4B (ret finger protein like 4B)
- SSX4 (SSX family member 4)
- MAGEC2 (MAGE family member C2)
- DSCR8 (Down syndrome critical region 8)
- DCAF4L2 (DDB1 and CUL4 associated factor 4 like 2)
- NFYAP1 (nuclear transcription factor Y subunit alpha pseudogene 1)
- GART (phosphoribosylglycinamide formyltransferase, phosphoribosylglycinamide synthetase, phosphoribosylaminoimidazole synthetase)
- OR51B2 (olfactory receptor family 51 subfamily B member 2)
- VCX3A (variable charge X-linked 3A)
- NAA11 (N-alpha-acetyltransferase 11, NatA catalytic subunit)
- MAGEC1 (MAGE family member C1)
- ATXN3L (ataxin 3 like)
- KIF14 (kinesin family member 14)
- TMEM247 (transmembrane protein 247)
- OR8G3 (olfactory receptor family 8 subfamily G member 3 (gene/pseudogene))
- CT47A3 (cancer/testis antigen family 47 member A3)
- OR51K1P (olfactory receptor family 51 subfamily K member 1 pseudogene)
- XAGE1A (X antigen family member 1A)
- BAGE2 (BAGE family member 2 (pseudogene))
- TUFMP1 (Tu translation elongation factor, mitochondrial pseudogene 1)
- TUBA3C (tubulin alpha 3c)
- OR8A1 (olfactory receptor family 8 subfamily A member 1)
- KNOP1P5 (lysine rich nucleolar protein 1 pseudogene 5)
- TPTE (transmembrane phosphatase with tensin homology)
- CT47A12 (cancer/testis antigen family 47 member A12)
- RBM48P1 (RNA binding motif protein 48 pseudogene 1)
- MAGEA6 (MAGE family member A6)
- XAGE1B (X antigen family member 1B)
- KNL1 (kinetochore scaffold 1)
- MAGEA1 (MAGE family member A1)
- SIAH1P1 (siah E3 ubiquitin protein ligase 1 pseudogene 1)
- CT45A9 (cancer/testis antigen family 45 member A9)
- MAGEB16 (MAGE family member B16)
- MAGEA2B (MAGE family member A2B)
- MAGEB1 (MAGE family member B1)
- MAGEA12 (MAGE family member A12)
- GAGE12F (G antigen 12F)
- CT47A8 (cancer/testis antigen family 47 member A8)
- CTAG2 (cancer/testis antigen 2)
- NUP107 (nucleoporin 107)
- GAGE12J (G antigen 12J)
- OR51B5 (olfactory receptor family 51 subfamily B member 5)
- CT47A5 (cancer/testis antigen family 47 member A5)
- CT45A8 (cancer/testis antigen family 45 member A8)
- CT47A9 (cancer/testis antigen family 47 member A9)
- PARPBP (PARP1 binding protein)
- GAGE12G (G antigen 12G)
- SS18 (SS18 subunit of BAF chromatin remodeling complex)
- CT45A1 (cancer/testis antigen family 45 member A1)
- STIL (STIL centriolar assembly protein)
- RAC1P9 (Rac family small GTPase 1 pseudogene 9)
- GAGE2E (G antigen 2E)
- NXF2 (nuclear RNA export factor 2)
- CT47A1 (cancer/testis antigen family 47 member A1)
- MAGEA3 (MAGE family member A3)
- CT47A10 (cancer/testis antigen family 47 member A10)
- OR51B4 (olfactory receptor family 51 subfamily B member 4)
- SSX1 (SSX family member 1)
- WDR3 (WD repeat domain 3)
- HBE1 (hemoglobin subunit epsilon 1)
- SSX3 (SSX family member 3)
- CT45A10 (cancer/testis antigen family 45 member A10)
- CSAG2 (CSAG family member 2)
- CT45A5 (cancer/testis antigen family 45 member A5)
- CSAG1 (chondrosarcoma associated gene 1)
- DCAF13 (DDB1 and CUL4 associated factor 13)
- VCX3B (variable charge X-linked 3B)
- VCX (variable charge X-linked)
- SSX9P (SSX family member 9, pseudogene)
- SSX4B (SSX family member 4B)
- PAGE1 (PAGE family member 1)
- CT47A4 (cancer/testis antigen family 47 member A4)
- MAGEA9B (MAGE family member A9B)
- LUZP4 (leucine zipper protein 4)
- SMC4 (structural maintenance of chromosomes 4)
- SSX6P (SSX family member 6, pseudogene)
- SSX2B (SSX family member 2B)
- GAGE2A (G antigen 2A)

Gene list: Synovial sarcoma ORPHA:3273
